# single strand break repair

Organism: Aspergillus nidulans FGSC A4
Source: Gene Ontology annotations
Aspect: biological process
Evidence codes: IBA biological aspect of ancestor; IEA electronic annotation

The repair of single strand breaks in DNA. Repair of such breaks is mediated by the same enzyme systems as are used in base excision repair.

Genes annotated directly (2):
- ANIA_02139 (DNA 5'-adenosine monophosphate hydrolase): involved in, IBA
- ANIA_05751 (putative DNA 3'-phosphatase Tpp1): involved in, IBA; IEA

Identifier: GO:0000012
Parent terms: is a DNA repair
